Mitochondrial complex iii - core subunits (MCIII-C)
Drosophila melanogaster, FlyBase gene groups

Identifier: FBgg0001017
Parent terms: subgroup of Oxidoreductase-coupled translocases (TRNL-OXR); subgroup of Mitochondrial complex iii subunits (MCIII)

Members (4):
Cyt-c1L, RFeSP, Cyt-c1, mt:Cyt-b
